# aifm2

Organism: Danio rerio
Source: FishEnrichr library GO Biological Process 2018
Set type: genes annotated to a Gene Ontology biological process

Genes (19):
afg3l2, agtpbp1, atad3, chchd10, dnm1l, etfa, fis1, fxn, gatd3l, gdap1, gdap1l1, immp1l, lonp1, mfn2, mtfr1, mtfr1l, pld6, rhot2, spg7
